Astrocytosis
Homo sapiens, DisGeNET, curated associations

UMLS: C3887640
Class: Pathologic Function

Associated genes (17):
- BDNF (brain derived neurotrophic factor): score 0.30; CTD; 1 papers
- FGF2 (fibroblast growth factor 2): score 0.30; CTD; 1 papers
- GFAP (glial fibrillary acidic protein): score 0.30; CTD; 1 papers
- GRM8 (glutamate metabotropic receptor 8): score 0.30; CTD; 1 papers
- ITGA1 (integrin subunit alpha 1): score 0.30; CTD; 1 papers
- ITGA2 (integrin subunit alpha 2): score 0.30; CTD; 1 papers
- ITGA4 (integrin subunit alpha 4): score 0.30; CTD; 1 papers
- ITGA5 (integrin subunit alpha 5): score 0.30; CTD; 1 papers
- ITGB1 (integrin subunit beta 1): score 0.30; CTD; 1 papers
- ITGB3 (integrin subunit beta 3): score 0.30; CTD; 1 papers
- ITGB4 (integrin subunit beta 4): score 0.30; CTD; 1 papers
- KCNK3 (potassium two pore domain channel subfamily K member 3): score 0.30; CTD; 1 papers
- LEPR (leptin receptor): score 0.30; CTD; 1 papers
- MAPK1 (mitogen-activated protein kinase 1): score 0.30; CTD; 1 papers
- MAPK3 (mitogen-activated protein kinase 3): score 0.30; CTD; 1 papers
- TNR (tenascin R): score 0.30; CTD; 1 papers
- TNFRSF21 (TNF receptor superfamily member 21): score 0.30; CTD; 1 papers
